developmental and epileptic encephalopathy 36
Saccharomyces cerevisiae S288C, Alliance of Genome Resources disease annotations

A developmental and epileptic encephalopathy characterized by X-linked dominant inheritance of infantile onset of seizures, delayed psychomotor development and in some patients dysmorphic features that has material basis in heterozygous mutation in the ALG13 gene on chromosome Xq23.

Identifier: DOID:0080470
Synonyms: ALG13-RELATED CONDITION; DEE36; early infantile epileptic encephalopathy 36; EIEE36
Parent terms: is a congenital disorder of glycosylation type I; is a early infantile epileptic encephalopathy; is a X-linked dominant disease; is a developmental and epileptic encephalopathy
Evidence codes: IEA electronic annotation

Associated genes (1):
- ALG13 (N-acetylglucosaminyldiphosphodolichol N-acetylglucosaminyltransferase catalytic subunit ALG13): implicated via orthology, IEA based on ALG13 (Hsa)
